Organism: Drosophila melanogaster
Source: FlyEnrichr library GO Biological Process GeneRIF Predicted zscore
Set type: genes predicted for the term from their co-expression with genes already linked to it

Genes (35):
Acf, ADD1, asp, Bap170, bin3, Blm, Cenp-C, chif, dom, dx, E(bx), east, fs(1)h, Girdin, H, hang, hop, Mi-2, Mgtor, mus101, nito, Nup153, Nup154, Nup358, Pcl,
pds5, Polr2A, pzg, rig, Sas-4, Set8, snama, Spc105R, Tlk, woc

Gene set: regulation of chromosome organization (GO:0033044)
